Therapeutic Target Database, successful target

Drugs by highest clinical status
Approved: Ivosidenib (inhibitor); Olutasidenib
Phase 1: IDH305 (inhibitor); LY3410738

Function: Catalyses the NADPH-dependent reduction of alpha-ketoglutarate to R(-)-2-hydroxyglutarate (2HG).
EC number: EC 1.1.1.42
Class: Short-chain dehydrogenases reductase
Synonyms: PICD; NADP(+)-specific ICDH; Isocitrate dehydrogenase [NADP] cytoplasmic; IDP; IDH; Cytosolic NADP-isocitrate dehydrogenase
Gene: IDH1
Target: Oxalosuccinate decarboxylase (IDH1)
